synaptic membrane adhesion to extracellular matrix (GO:0099561)
Rattus norvegicus, miEAA, GO Annotations indirect mature

microRNAs (2):
- rno-miR-29b-3p
- rno-miR-124-3p
